# mantle cell lymphoma

Organism: Xenopus tropicalis
Source: Alliance of Genome Resources disease annotations
Evidence codes: IEA electronic annotation

A B-cell lymphocytic neoplasm due to CD5 positive antigen-naive pregerminal center B-cell within the mantle zone that surrounds normal germinal center follicles.

Associated genes (6):
- ccnd2 (cyclin D2): implicated via orthology, IEA based on Ccnd2 (Mmu)
- btk (Bruton tyrosine kinase): implicated via orthology, IEA based on BTK (Hsa)
- ccdc50 (coiled-coil domain containing 50): implicated via orthology, IEA based on CCDC50 (Hsa)
- cd79b (CD79b molecule): marker via orthology, IEA based on CD79B (Hsa)
- ccnd1 (cyclin D1): marker via orthology, IEA based on CCND1 (Hsa)
- tnfrsf10b (tumor necrosis factor receptor superfamily member 10b): implicated via orthology, IEA based on TNFRSF10A (Hsa)

Identifier: DOID:0050746
Synonyms: Centrocytic Small-Cell Lymphoma; centrocytic small-cell lymphomas; Diffuse Lymphocytic Lymphoma, Poorly Differentiated; Lymphoma, Lymphocytic, Diffuse, Intermediate Differentiated; Lymphoma, Lymphocytic, Intermediate; Mantle-Cell Lymphomas
Parent terms: is a B-cell lymphoma
